Organism: Homo sapiens
Source: Probes & Drugs

Targets (4):
- FFP: biochemical pActivity 4.4
- RXFP1 (relaxin family peptide receptor 1): biochemical pActivity 4.8
- ALDH1A1 (aldehyde dehydrogenase 1 family member A1): biochemical pActivity 5.15
- HPGD (15-hydroxyprostaglandin dehydrogenase): biochemical pActivity 4.65

Compound: PD227915
